Psychotic Disorders
Homo sapiens, Harmonizome dataset HuGE Navigator Gene-Phenotype Associations

Set type: phenotype
Association: gene-phenotype associations by automated GWAS curation
Measurement: genetic association by text-mining

Genes (237):
CSNK1E, HTR2C, GABRB1, HMG20A, CRH, LEPR, PRODH, ZNF804A, CNR1, TENT5A, CSNK2A1, MECP2, BACE1, C9orf72, DISC1, GRM7, CRY2, CAPN10, RTN4R, NLGN1, TRPM2, HRH1, ACACB, ESR1, HFE,
CYP3A5, HLA-A, RPL23P8, SDC3, OPCML, DBP, GSTT1, ENPP1, PDGFRB, KCNJ6, GABRB2, PBRM1, SNPH, CYP3A4, BHLHE41, CRP, PER1, VAMP2, TNFRSF1B, AKT1, CHRM3, TIMELESS, FTO, PPARG, CRHR1,
GABRG1, SLC1A3, STAC, BSN, AUTS2, CRHR2, MAOB, MC4R, PRKAA2, DRD5, GABRA5, FZD3, CACNA1A, SH3KBP1, VSNL1, IL1RN, LEP, KMO, HSPA8, SP8, BDNF, TCF4, SHANK2, R3HDML, SRC,
MAPK8IP2, OLIG2, CDH12, MIR137, GABRA2, RBFOX1, SYNDIG1, NLGN4X, SLC6A4, TNF, IL1RAPL1, SYT2, GRM3, ADRA1A, DAOA, TCF7L2, PRKAB2, FOXP2, SYT1, PDGFB, SULT4A1, NPY, FGF2, FKBP5, NOTCH4,
CRHBP, CPLX2, CNP, CPLX1, NSF, RGS4, CLINT1, IL6, ANKK1, KCNN3, INSIG2, B3GALT5, SNAP25, SYP, COL21A1, APP, TSPAN7, NPAS2, NOS1, SLC18A2, ACE, CNTN4, FMR1, NR3C1, HTR2A,
SAT1, AKAP13, PRKCA, GRIK3, DAO, YWHAH, PRKAA1, DTNBP1, MC2R, TSNAX, PER3, CPLX4, PLA2G4A, GSTM1, ST7, OPRM1, CPVL, ADIPOQ, GSK3B, MOG, STX7, IL1B, STXBP1, DRD2, TPH1,
TAAR6, PER2, DLGAP2, DRD1, PAK5, RORB, MAPT, S100B, GABRG3, HNF4A, CBS, RAB3A, RELN, DPP10, PI4KA, MAGI1, SYN3, MTHFR, COMT, WWC1, BCL11A, SLC2A9, CYP2D6, ERBB4, PTK2,
BMAL1, NFIL3, GABRB3, CPLX3, APBA2, PTPRG, ARVCF, HLA-B, ACACA, NR1D1, DRD4, SORL1, TBX1, ABCB1, PAH, SHANK3, SLC6A3, CHRFAM7A, GRIN2B, PPP3CC, PRKAB1, NRXN1, GRIA1, DOC2A, APOE,
AVPR1B, PMCH, GRIK4, BMAL2, VWF, TRIM9, VTRNA3-1P, F5, PLA2G6, RPGRIP1L, STX1A, NRG1, NAPA, AANAT, DRD3, GRIA3, CACNA2D4, DNMT3B, AGER, GRIP1, CACNA1C, CYP2C9, VAMP1, GABRA4, CHRNA7,
SHANK1, TGIF1, CLOCK, ANK3, EGR3, CYP1A2, CASK, CSNK1D, TOMM40, ST8SIA2, DLG2, MC3R
